Set: fas
Species: Homo sapiens
Database: Harmonizome dataset GeneRIF Biological Term Annotations
Description: Fas cell surface death receptor. The protein encoded by this gene is a member of the TNF-receptor superfamily. This receptor contains a death domain. It has been shown to play a central role in the physiological regulation of programmed cell death, and has been implicated in the pathogenesis of various malignancies and diseases of the immune system. The interaction of this receptor with its ligand allows the formation of a death-inducing signaling complex that includes Fas-associated death domain protein (FADD), caspase 8, and caspase 10. The autoproteolytic processing of the caspases in the complex triggers a downstream caspase cascade, and leads to apoptosis. This receptor has been also shown to activate NF-kappaB, MAPK3/ERK1, and MAPK8/JNK, and is found to be involved in transducing the proliferating signals in normal diploid fibroblast and T cells. Several alternatively spliced transcript variants have been described, some of which are candidates for nonsense-mediated mRNA decay (NMD). The isoforms lacking the transmembrane domain may negatively regulate the apoptosis mediated by the full length isoform. [provided by RefSeq, Mar 2011] (NCBI Entrez Gene Database, 355)
Set type: biological term
Association: gene-biological term associations from literature-supported statements describing functions of genes
Measurement: association by literature curation

Genes (213):
TMBIM1 NIBAN1 ACSL3 NUCLEOLIN TLR4 PPARD TNFRSF25 NR1H3 STT3A IL1A CD40LG BAD MIR20A ROCK1 MIR663A DGAT1 IL2RA CAV1 CCR5 AFP TNFRSF6B ELAVL1 CD63 MMP2 IL32
LCK ATM JUN RHOBTB2 CD44 IL6 BIRC2 PML ZYX ITGAV CD47 MMP9 CHIA PSTPIP1 GSK3B PAEP IL10 FABP3 LIMS1 CDKN1A NR0B2 EOMES PSMB8 IFNG SH2D1A
HIPK3 ETV6 TNFRSF10B RUNX1 BCL2 PXN TGM2 ERCC1 YY1 EZR MAP3K5 ZFYVE21 MSN RAC1 CDK1 F13A1 CDC25A NOL3 FAS TRPM7 KRT18 SOD1 MIR98 FCMR MYC
CTNNB1 MYD88 FAF1 PPP2R1B TNFRSF1A NCR1 OGA VDR BCL2L1 CD4 CASP10 TFF3 CALM1 IL1B BID ANGPTL4 LMNA APAF1 LAMP1 APP EGFR HGF CCND1 FAIM2 CPT1A
MAPK8 FASTK PRF1 CXCL8 NOS2 MAP1LC3B SREBF1 PDCD6 IFNB1 FADD SHH CASP8 MIR23A SP1 FASLG CCNB1 TNFRSF10A IL1RN FCGR2A IRS1 RBM10 SST CFLAR NFKB1 TGFB1
U2AF2 PEA15 DAXX KCNA3 RDX MYH9 RIPK1 RARA STAT1 DNASE1 NCAM1 UNC13D KIR3DL1 SSB GSTP1 S100P FOS MIRLET7A1 EGF VCAM1 TLR5 VEGFA CD40 TNFRSF1B FYN
PGF NGFR FASN TNFSF10 XIAP CASP1 FAIM SEMA3A MAPK14 CASP3 NR5A2 CXCL1 SBDS CIDEA GORASP1 EGR1 EGR3 KLF4 TLN1 MET BIRC3 HSF1 MLXIPL HLA-DPB1 BAX
OGG1 CPT2 MIR106A PTPN13 ERBB2 ST6GAL1 CASP8AP2 SOCS3 MAX CTLA4 EGR2 CR2 TXN2 BIRC5 RIPK3 TIA1 IL18R1 TP53 VCL HNRNPA1 P2RX7 PCK1 RXRA TNF STAT3
TRIM21 RELA LPL MMP7 BAK1 TMSB4X GPC3 GAST BCL2L11 PTEN ULBP2 FOXO3 SNAI1
